# Lung V2 (HLCA)-ann Finest level-Alveolar Fibroblasts

Organism: Homo sapiens
Source: Enrichr library Azimuth 2023
Set type: marker genes of a cell type
Resource: https://azimuth.hubmapconsortium.org/

Genes (9):
- C1S (complement C1s)
- COL6A1 (collagen type VI alpha 1 chain)
- CCN1 (cellular communication network factor 1)
- GPX3 (glutathione peroxidase 3)
- C1R (complement C1r)
- A2M (alpha-2-macroglobulin)
- MFAP4 (microfibril associated protein 4)
- COL1A2 (collagen type I alpha 2 chain)
- ADH1B (alcohol dehydrogenase 1B (class I), beta polypeptide)
